Organism: Mus musculus
Source: Gene Ontology annotations
Aspect: biological process
Evidence codes: IMP mutant phenotype

Genes annotated directly (2):
- Abhd17a (abhydrolase domain containing 17A): involved in, IMP PMID:38198890
- Myoz1 (myozenin 1): involved in, IMP PMID:18846255

GO term: negative regulation of skeletal muscle tissue regeneration
Any process that stops, prevents, or reduces the frequency, rate or extent of skeletal muscle regeneration.
Identifier: GO:0043417
Synonyms: down regulation of skeletal muscle regeneration; down-regulation of skeletal muscle regeneration; downregulation of skeletal muscle regeneration
Parent terms: is a regulation of skeletal muscle tissue regeneration; is a negative regulation of developmental growth; is a negative regulation of wound healing
Regulates: negatively regulates skeletal muscle tissue regeneration
